microRNA set: paranodal junction assembly (GO:0030913)
Species: Rattus norvegicus
Database: miEAA, GO Annotations indirect mature

microRNAs (2):
rno-miR-29a-3p rno-miR-9a-5p
